GO term: tight junction
Species: Gallus gallus
Database: Gene Ontology annotations
Description: A cell-cell junction that seals cells together in an epithelium in a way that prevents even small molecules from leaking from one side of the sheet to the other.
Identifier: GO:0070160
Synonyms: occluding cell junction; occluding junction
Parent terms: is a cell-cell junction
Child terms with annotated genes: bicellular tight junction (83); tricellular tight junction (1)
Aspect: cellular component
Evidence codes: IBA biological aspect of ancestor; IEA electronic annotation

Genes annotated directly (2):
- JAM2 (junctional adhesion molecule 2): is active in, IBA
- MAGI3 (membrane associated guanylate kinase, WW and PDZ domain containing 3): is active in, IEA

Genes annotated directly: located in, IEA (14):
CLDN11 CLDN12 CLDN16 CLDN19 CLDN2 CLDN20 CLDN5 EPHA2 GJA1 ILDR1 JAM3 LUZP1 MAP3K1 MARVELD2

Further genes annotated to more specific terms (71):
ILDR2, YAP1, CLDN3, A0A8V0YC15, RAPGEF2, PARD6A, OCLN, VAPA, DLG1, TJP3, A0A8V0YYA8, IGSF5, MAGI1, CLDN10, LOC121109863, CLDN18, TBCD, MICALL2, USP53, PARD3, CGNL1, CLDN25, A0A8V0ZXA3, CCDC85C, RAP2B,
AMOT, MARVELD3, CLDN34, MPP5, PARD3B, FRMD4A, TJP1, BVES, TSTD1, CYTH1, ASH1L, LOC100858925, FRMD4B, EPCAM, SH3BP1, LOC427973, CLMP, POPDC2, PATJ, LIN7C, POF1B, CLDN9, ANK3, ARHGAP17, TJP2,
ECT2, A0A8V1AKK7, AMOTL1, A0A8V0Y0H8, WWTR1, MPDZ, CLDN23, CDH5, CTNNB1, STRN, UBN1, AMOTL2, A0A8V0Z084, PRKCZ, MPP7, CGN, WNK4, C1QTNF5, APC, ACTN1, CLDN1
